GO term: abducens nucleus development
Species: Rattus norvegicus
Database: Gene Ontology annotations
Description: The process whose specific outcome is the progression of the abducens nucleus over time, from its formation to the mature structure.
Identifier: GO:0021742
Parent terms: is a neural nucleus development; part of pons development
Aspect: biological process
Evidence codes: ISO sequence orthology

Genes annotated directly (1):
- Atf2 (activating transcription factor 2): involved in, ISO
